# L-isoleucine biosynthetic process

Organism: Aspergillus nidulans FGSC A4
Source: Gene Ontology annotations
Aspect: biological process
Evidence codes: IBA biological aspect of ancestor; IEA electronic annotation

The chemical reactions and pathways resulting in the formation of L-isoleucine.

Genes annotated directly (1):
- ANIA_03830 (threonine ammonia-lyase ileA): involved in, IBA; IEA

Genes annotated directly: involved in, IEA (5):
- ANIA_04430 (acetolactate synthase regulatory subunit)
- ANIA_02526 (ketol-acid reductoisomerase)
- ANIA_04956 (acetolactate synthase catalytic subunit)
- ilv3 (dihydroxy-acid dehydratase ILV3)
- ilv3B (putative mitochondrial dihydroxy acid dehydratase)

Identifier: GO:1901705
Synonyms: L-isoleucine anabolism; L-isoleucine biosynthesis; L-isoleucine formation; L-isoleucine synthesis
Parent terms: is a aspartate family amino acid biosynthetic process; is a branched-chain amino acid biosynthetic process
